Organism: Homo sapiens
Source: ChEA3 tissue library, lung
Content: genes co-expressed with the factor in samples of this tissue

Co-expressed genes (300):
CXCR2P1, RGS18, MPIG6B, ALOX12, RP11-1180F24.1, AKAP19, NFE2, CPNE5, GP6, DAPP1, ITGA2B, ACRBP, RP3-370M22.8, CMTM5, PIP4P2, SNCA, CLEC1B, AC007906.1, GP1BA, LIMS1, GATA1, CFAP161, PPBPP2, PF4, FRMD3,
RGS6, ANKRD55, GRAP2, DYTN, MAP3K7CL, RGS10, P2RX1, METTL21EP, RP11-578F21.9, TREML1, SELP, MINDY1, MARCHF2, HBQ1, MED12L, TMEM40, NT5C3A, SLFN14, GLYATL1P1, PLA2G12A, GNAZ, P2RY12, RUFY1, TRIM58, PCP2,
SMIM5, TUBB1, LY6G6F, ENKUR, NAT8B, NT5M, MLH3, GNG11, CABP5, ZNF271P, PTP4A2P2, PPBP, PVALB, CAVIN2, MAX, AP000705.8, DDX11L9, HEMGN, BEND2, DDX11L2, TMEM91, PLEKHA8P1, CCT6A3P, DNM3, SVIP,
SCGB1C2, SPX, GUCY1B1, RP11-142C4.5, KIF28P, PTCRA, GLYATL1P2, MFSD2B, XK, KIF2A, TUBA8, AQP10, MTFR1L, OST4, AGBL5, BANK1, RAB4A, MPP1, PARVB, MIR1199, GMPR, WHAMMP2, SCGB1C1, TAL1, LYPLAL1,
RSPH14, GP9, RP11-550F7.1, MFAP3L, TNNC2, GPR55, PRKAR2B, PGRMC1, LGALS12, STMP1, EFHC2, INKA1, SNAP23, HACD4, GASK1A, CETP, TMEM140, RAB37, CAMTA1, ITGB3, GRB14, RRM2P3, CA2, EMC3, PF4V1,
MORC1, RSU1, STON2, THEM5, MTHFD2L, FKBP1B, EGF, TSPAN33, ACSBG1, ATL1, TMEM185A, CCDC175, LY6G5C, SNN, PTPN18, GP5, LAMTOR1, FAXDC2, LIPC, SMIM3, ZNF185, PRUNE1, TXNL4B, TM6SF1, TRBV7-5,
TLK1, SH3BGRL2, CCT6A2P, LY6G6D, DDX11L10, SEC14L5, SEPTIN5, RP11-142C4.4, NRGN, TRPC2, SSX2IP, ST3GAL3, LAMP5, DDX11L16, DMTN, GNB5, GET1, ZMYND12, ACCSL, SPDYC, GSTA6P, ELOVL7, SLC18A2, AVPR1A, MPL,
TMCC2, MMD, VN1R110P, PLAAT1, GGTA1P, OR2B6, TRIM40, CHRNA2, TRAPPC1, H1-6, XPNPEP1, CDH20, PXT1, PADI4, H2AC6, GCSAML, NMNAT3, DDX11L1, SH3BGRL, LDLRAP1, DCLRE1A, ASS1P1, PIP4K2A, GNG8, TSPAN2,
TBXA2R, CRYL1, PTGS1, ANKDD1B, NCOA4, AL356053.1, ANK1, PCYT1B, ARHGAP6, ZCCHC17, LOXHD1, CARD19, EHD3, NCBP2L, CNST, RAB11A, FERMT3, RP11-798K23.5, TCTA, CRBN, DAMA-236L13.19, MTRF1L, PDZK1IP1, ARL15, CTC-435M10.3,
PGBD4P1, LSMEM1, SH3TC2, JSRP1, TRAPPC2, GABARAPL2, ILK, TLR5, TRAPPC3L, NDUFA5, LY6G6E, WBP2, SLC24A3, OR2B2, SCN1B, LSM1, ESAM, HEXIM2, ITGB3BP, CAPN11, SBSPON, GLYATL1, SWI5, NIPSNAP3B, XXBAC-BPG32J3.20,
SCFD2, FO538757.2, MLC1, DUSP22, PDCD10, CYB5R1, TPT1P4, CGRRF1, NDUFAF3, SCLT1, ARHGAP18, ARPC1B, PSTPIP2, RABGAP1L, SLC8A3, VAMP7, TMC3, NDUFAF4P3, RPA1, CTSA, LANCL3, LPAR5, MIGA2, GPX1, AC006116.27,
MYOM1, TBPL1, TP53TG3D, UGT2B28, RNF11, RP1-34B20.4, BIN2, MFSD1, SKAP2, H3P6, DIMT1, TSPAN18, FAM81B, AC093616.4, CKLF-CMTM1, CLU, GIPC3, RHCE, TUBA4A, UIMC1, ZNF438, MTURN, LGALSL, M1AP, TTC33

Transcription factor: GFI1B (growth factor independent 1B transcriptional repressor)
